Organism: Homo sapiens
Source: Gene Ontology annotations
Aspect: cellular component
Evidence codes: IEA electronic annotation

Genes annotated directly (2):
- BCL10 (BCL10 immune signaling adaptor): part of, IEA
- MALT1 (MALT1 paracaspase): part of, IEA

GO term: polkadots
A punctate, filamentous structure composed of Bcl10 that appears in the cytoplasm of T-cells shortly after T-cell receptor stimulation. Polkadots stands for Punctate Oligomeric Killing and Activating DOmains Transducing Signals.
Identifier: GO:0002096
Parent terms: is a protein-containing complex; part of cytoplasm
